GO term: negative regulation of oxidative stress-induced neuron intrinsic apoptotic signaling pathway
Species: Gallus gallus
Database: Gene Ontology annotations
Description: Any process that stops, prevents or reduces the frequency, rate or extent of oxidative stress-induced neuron intrinsic apoptotic signaling pathway.
Identifier: GO:1903377
Synonyms: down regulation of neuron intrinsic apoptotic signaling pathway in response to oxidative stress; down-regulation of neuron intrinsic apoptotic signaling pathway in response to oxidative stress; downregulation of neuron intrinsic apoptotic signaling pathway in response to oxidative stress; negative regulation of neuron intrinsic apoptotic signaling pathway in response to oxidative stress; negative regulation of oxidative stress-induced neuron apoptosis
Parent terms: is a negative regulation of neuron apoptotic process; is a negative regulation of oxidative stress-induced intrinsic apoptotic signaling pathway; is a regulation of oxidative stress-induced neuron intrinsic apoptotic signaling pathway
Regulates: negatively regulates neuron intrinsic apoptotic signaling pathway in response to oxidative stress
Child terms with annotated genes: negative regulation of hydrogen peroxide-induced neuron intrinsic apoptotic signaling pathway (2)
Aspect: biological process
Evidence codes: IEA electronic annotation

Genes annotated directly: involved in, IEA (9):
- ATF4 (activating transcription factor 4)
- CTNNB1 (catenin beta 1)
- FZD1 (frizzled class receptor 1)
- HIF1A (hypoxia inducible factor 1 alpha subunit)
- IL10 (interleukin 10)
- NONO (non-POU domain containing, octamer-binding)
- PARK2 (parkin RBR E3 ubiquitin protein ligase)
- PARK7 (Parkinsonism associated deglycase)
- PINK1 (PTEN induced putative kinase 1)
